Gene list: ASG 5ME
Species: Homo sapiens
Database: Enrichr library DGIdb Drug Targets 2024
Set type: protein targets of a drug or compound
Resource: https://dgidb.org/

Genes (15):
SLC44A4, TUBA1A, TUBA1B, TUBA1C, TUBA3C, TUBA3E, TUBB, TUBB1, TUBB2A, TUBB2B, TUBB3, TUBB4A, TUBB4B, TUBB6, TUBB8
